# neuron projection morphogenesis

Organism: Homo sapiens
Source: Harmonizome dataset GO Biological Process Annotations 2015
Set type: biological process

The process in which the anatomical structures of a neuron projection are generated and organized. A neuron projection is any process extending from a neural cell, such as axons or dendrites. (Gene Ontology, GO_0048812)

Genes (167):
APBB1, PTEN, ANK3, UGT8, SLITRK5, PARD6B, BTBD3, AMIGO1, ATL1, DSCAM, PLPPR4, DCC, STK11, S100B, PTK2, NPTX1, MAP6D1, NTNG1, APP, VAX2, MAPK8IP2, NYAP1, GPM6A, PAK1, NRCAM,
TOP2B, EPHA4, DOCK7, CDH11, PICALM, RAC1, MINK1, RAB8A, RTN4R, AFG3L2, NOTCH1, SLC9A6, IGF1R, NR4A2, NEFH, BDNF, CTNNA2, SLITRK2, NKX2-8, MAP1S, FGFR2, ZNF335, ADGRB1, PLXNB1, NUMBL,
FLOT1, KIRREL3, ZSWIM6, MAP6, SPAST, KLF7, BHLHE22, CDK5, DLG4, NGF, DAB2IP, DNM2, SHANK1, BCL2, TBCE, DVL1, PAFAH1B1, DTNBP1, NTF3, SEMA3A, MEF2A, CELSR2, DBNL, ATP8A2, CNTN4,
LRRK2, SLITRK3, ABL2, DCDC2, BRSK2, DRD2, DICER1, ADCY1, BMP7, SHANK3, DCLK1, RAB10, ARHGEF28, NDEL1, CACNA1F, GJA1, FBXO45, EPHB2, SLC11A2, FGFR3, DYNLT1, EPHB3, SPTBN4, KIDINS220, CNTNAP1,
BRSK1, ROCK2, PREX2, EPHB1, NEFL, ATP7A, PAX2, ATG7, CHRNB2, SLITRK1, FARP1, NFIB, HPRT1, CCKAR, PHOX2B, WEE1, NR2E1, SLITRK4, CNP, STMN1, SLITRK6, GLI2, POU4F1, TCTN1, TNN,
DCX, WNT7B, S100A6, APC, PACSIN1, ITGB1, UBB, CCK, SRGAP2, PLXNA4, FYN, DSCAML1, LLGL1, NYAP2, PRDM8, NTNG2, NRP1, KLK8, MYCBP2, RAB3A, LRP4, CTTN, BAIAP2, TSKU, EPB41L3,
ILK, SDC2, NTF4, PAK3, GAS7, CACNA1A, TMEM106B, ISL1, SZT2, NTRK1, PARD3, DACT1, PTPRZ1, RBFOX2, ALS2, MAP2, ATXN2

Link: http://amigo.geneontology.org/amigo/term/GO:0048812
